Organism: Homo sapiens
Source: Alliance of Genome Resources disease annotations
Evidence codes: IAGP association of genotype and phenotype

Associated genes (1):
- FGF17 (fibroblast growth factor 17): implicated, IAGP

Disease: hypogonadotropic hypogonadism 20 with or without anosmia
A hypogonadotropic hypogonadism that has material basis in heterozygous mutation in the FGF17 gene on chromosome 8p21, sometimes in association with mutations in other genes.
Identifier: DOID:0090082
Synonyms: FGF17-related disorder; HH20
Parent terms: is a autosomal dominant disease; is a hypogonadotropic hypogonadism; is a Olfaction Disorders
